familial febrile seizures 2
Rattus norvegicus, Rat Genome Database disease ontology annotations

A familial febrile seizures that has material basis in variation in a region on chromosome 19p13.3.

Identifier: DOID:0111310
Synonyms: familial febrile convulsions 2; FEB2; HCN2-RELATED CONDITION; HCN2 RELATED DISORDER
Parent terms: is a familial febrile seizures
Evidence codes: ISO sequence orthology

Genes annotated directly (1):
- Hcn2 (hyperpolarization activated cyclic nucleotide gated potassium and sodium channel 2): ISO from CTD; ISO from OMIM; ISO from ClinVar PMID:24033266
